Organism: Danio rerio
Source: FishEnrichr library GO Biological Process GeneRIF Predicted zscore
Set type: genes predicted for the term from their co-expression with genes already linked to it

Genes (74):
frem1b gli2b hmcn2 dand5 pbx4 pax3a her8a cad cyp2aa9 hoxb1a fgf2 nphs1 smo cdx1a cdx4 slc30a10 igf2bp1 tfap2c smarca4a pax3b insm1a kdm7aa mmp15b ebf2 dlx4b
kif7 greb1 cbfb gli1 haus3 tmem41b map9 zbtb16a abrab ripply1 tbx16l bmp7a lamb1a foxg1a meox1 gli2a selenoh tcf3a mespba lama1 nkx2.7 gja9b msgn1 myf5 sox10
cers2b hes3 bcl2l10 pdgfra fbn3 wnt3a dlx6a ldb1b hs2st1a actl6a reep6 otx2a nhsl1b dmrta2 canx gnb1a dlx5a hs3st1l2 terf2ip selenon mul2 alcamb draxina unc5b

Gene list: regulation of cellular response to drug (GO:2001038)
